GO term: acetyltransferase activator activity
Species: Candida albicans SC5314
Database: Gene Ontology annotations
Description: Binds to and increases the activity of an acetyltransferase, an enzyme which catalyzes the transfer of an acetyl group to an acceptor molecule.
Identifier: GO:0010698
Synonyms: acetyltransferase stimulator activity
Parent terms: is a enzyme activator activity
Aspect: molecular function
Evidence codes: IBA biological aspect of ancestor; IEA electronic annotation

Genes annotated directly (2):
- CAALFM_C501870WA (peptide alpha-N-acetyltransferase complex A subunit): enables, IEA; IBA
- NAA25: enables, IBA
